Organism: Homo sapiens
Source: Harmonizome dataset Pathway Commons Protein-Protein Interactions
Set type: interacting protein
Association: protein-protein associations from low-throughput or high-throughput protein-protein interaction data
Measurement: association by data aggregation

Genes (368):
FLNC, RB1, PABPC1L, KPNA3, ZNF687, SH3RF2, H1-2, PHF12, ACTB, HCFC2, SRSF5, HDAC1, GTF2I, ZMYM2, HP1BP3, TFCP2, RBBP4, PPP6R3, GFAP, HMGB3, MRPL45, PRKDC, CGN, NARS1, ZZZ3,
RPS18, TNRC18, ZNF592, SPRR1B, MIER2, BRD7, RALY, EHMT2, RPL23, ING1, MTCL3, ACADM, IPO5, CCAR1, TOGARAM1, APPL1, ADH5, NAV3, GSPT1, BBX, TAF15, NCBP1, HR, THOC6, TRERF1,
CHD4, WDR18, CHRAC1, BICD1, GTPBP4, BRMS1L, RCOR3, RRBP1, LAD1, SMC1A, PCNA, MDC1, ABTB1, ASB2, BRCA1, ARPC2, RPL36AL, PWWP2A, TRIM24, HMG20B, WIZ, SRSF2, ACTN1, CTCF, RAD50,
PTCD3, UBP1, GATAD2A, LYAR, MYO3B, APEX1, PRDX3, WDR62, BRMS1, SSR1, CABIN1, EEF1A2, GIGYF1, ESR2, ANKFY1, PKNOX1, EHMT1, HSPA6, KDM1A, RBM25, SIN3A, CLCF1, NR2F1, KRI1, KPNA4,
ACTL6A, FIP1L1, HMGB2, NOP56, HPF1, MED23, RPL32, RPL29, RPS27L, RRP12, MED12, NBPF8, NAT10, ACAD11, RPL7A, PKP3, MYL6, CCDC106, EDC4, MTA1, ZBTB7B, RPA1, CHD3, CLOCK, MRPL44,
TERF2, TOPBP1, CWC27, CSNK2B, COPB2, USF2, ATG2A, CTTN, TFAP4, RPS7, MYLK2, BEND3, RACK1, KPNA1, ZNF462, RPS9, WDR5, MED27, GATAD1, PIK3R4, NGEF, FLG, MRPS21, HCFC1, TCOF1,
TTF2, RCOR1, SMARCB1, GNL3, MED14, RPS11, UBC, HMG20A, BTAF1, SP3, ARID1A, ZNF827, SMN2, PARP2, AP2A1, GTF3C4, GNB3, SCN1A, CDC5L, CTNNB1, ESRRA, RERE, FLNB, MRPS2, SIN3B,
CDK2AP1, RPA2, HMGB1, TEX10, ARID2, GTF3C1, PABPC3, ING2, DNAJA1, ZNF521, DLGAP4, EMSY, PRPH, ZHX3, RBM14, MDM2, NFIA, RBM10, SAP30, RBMXL2, PFDN5, MRPS27, HSPA8, RPS26, LONP1,
SRRM2, MRPS9, HDIP1, RMDN3, SND1, SF3B3, MED16, ARID4A, INO80E, MIER1, BRD8, ZNF217, ESD, NFATC2, MRPS22, PRDX4, RBM43, FAM120A, SERBP1, KATNAL2, KPNA6, BCL11A, SUDS3, HDAC2, ARID4B,
RCOR2, CTBP1, MRPS31, SLC7A6, PSMD1, RPL7, MIER3, BCL11B, MYBBP1A, RBBP7, MBD3, ZNF335, CDK2AP2, AKAP9, TRMT61A, ARID5B, LRRC59, SP1, RPS4X, PROSER2, RPS4Y1, RREB1, MRPS15, ZBTB2, MTA3,
IKZF2, NCOA3, DDX39B, THYN1, RPL23A, PRKRA, CWC15, SUMO2, MED1, COPG2, NR2F2, GATAD2B, MED17, DDX41, CNN1, SAP130, PES1, PBRM1, PFDN2, TFCP2L1, PABPC5, CDC16, LAS1L, ACTR3, RPF2,
MED24, MED4, TERF2IP, MTA2, FTSJ3, PRDM16, RPA3, ZNF516, VIM, RPS13, MBD2, SINHCAF, GNL2, RTCB, YEATS2, CHM, RPS6, ANAPC5, NRIP1, HEATR4, CSNK2A1, PFDN6, MYO1C, SMARCA5, MED13,
SMTN, PHF21A, SMARCE1, NUP205, S100A8, DDX50, RPS3, SYNGAP1, GOLGA3, DNTT, TBL1XR1, LARP1, ZMYM3, CDYL, LRRC1, RPL17, GOLGA4, ESR1, PELP1, GSN, GTF3C5, IKZF1, RPL36, CPSF6, RPL3L,
ZMYND8, DDX39A, RPLP0, SNRNP70, NR2F6, SMARCC2, CPT1A, TXNDC5, SIPA1L2, GSE1, RPS16, RBM47, FMR1, HTATSF1, PRPF31, EPB41L5, VBP1, UHRF2, NFIC, RPL18A, SF3A1, ZBTB7A, ZNF609, MIDEAS, POLE2,
RPS24, IDH2, KDM5A, MRPS5, CKAP5, KHDRBS1, DDX3X, ADNP, ZNF512B, VRK1, CLASP2, RPS25, RAN, PREPL, PRRC2C, ACTN3, RPL13AP3, SAP30L

Gene set: DNTTIP1
deoxynucleotidyltransferase, terminal, interacting protein 1. DNTTIP1 binds DNA and enhances the activity of terminal deoxynucleotidyltransferase (TDT, or DNTT; MIM 187410), a DNA polymerase that catalyzes the polymerization of DNA in the absence of a DNA template (Yamashita et al., 2001 [PubMed 11473582]).[supplied by OMIM, Mar 2008] (NCBI Entrez Gene Database, 116092)
Link: http://www.ncbi.nlm.nih.gov/gene/116092
